Organism: Drosophila melanogaster
Source: FlyBase gene groups

Procollagen galactosyltransferases (PCGALT) (2):
- CG31915 (uncharacterized protein)
- Plod (procollagen lysyl hydroxylase)

Gt92 family galactosyltransferases (GT92) (5):
CG11384, CG9395, CG12910, CG12715, CG3655

Unclassified galactosyltransferases (GALT-U) (2):
- beta3GalTII (beta-1,3-Galactosyltransferase II)
- beta4GalT7 (beta-4-galactosyltransferase 7)

Core 1 beta 1,3-galactosyltransferases (C1GALT) (11):
CG34451 CG2975 tgy CG34452 CG3119 CG34056 CG8708 C1GalTA CG18558 CG34057 CG2983

Beta-n-acetylglucosamine beta-1,3-galactosyltransferases (B3GALT) (7):
- CG11357 (uncharacterized protein)
- CG30036 (uncharacterized protein)
- CG30037 (uncharacterized protein)
- CG3038 (uncharacterized protein)
- CG8668 (uncharacterized protein)
- CG8673 (uncharacterized protein)
- GalT1 (beta1,3-galactosyltransferase 1)

Gene group: Galactosyltransferases (GALT)
Identifier: FBgg0001294
Parent terms: subgroup of Hexosyltransferases (HEXT)
Child terms with annotated genes: Procollagen galactosyltransferases (PCGALT) (2); Gt92 family galactosyltransferases (GT92) (5); Unclassified galactosyltransferases (GALT-U) (2); Core 1 beta 1,3-galactosyltransferases (C1GALT) (11); Beta-n-acetylglucosamine beta-1,3-galactosyltransferases (B3GALT) (7)
